Compound: MERIDIANIN C
Species: Homo sapiens
Database: Probes & Drugs

Targets (25):
- PDPK1 (3-phosphoinositide dependent protein kinase 1): biochemical pActivity 4.92
- PIM1 (Pim-1 proto-oncogene, serine/threonine kinase): biochemical pActivity 5.99
- CSNK1E (casein kinase 1 epsilon): biochemical pActivity 4.52
- PRKG1 (protein kinase cGMP-dependent 1): biochemical pActivity 6.4
- CSNK1A1 (casein kinase 1 alpha 1): biochemical pActivity 4.52
- CSNK1G2 (casein kinase 1 gamma 2): biochemical pActivity 4.52
- CLK1 (CDC like kinase 1): biochemical pActivity 6.66
- CCNB3 (cyclin B3): biochemical pActivity 5.52
- CYP1A1 (cytochrome P450 family 1 subfamily A member 1): cellular pActivity 5.03
- CSNK1D (casein kinase 1 delta): biochemical pActivity 4.52
- CCNB2 (cyclin B2): biochemical pActivity 5.52
- CDK1 (cyclin dependent kinase 1): biochemical pActivity 5.52
- PRKACB (protein kinase cAMP-activated catalytic subunit beta): biochemical pActivity 6.16
- PRKACG (protein kinase cAMP-activated catalytic subunit gamma): biochemical pActivity 6.16
- DYRK1A (dual specificity tyrosine phosphorylation regulated kinase 1A): biochemical pActivity 6.48
- GSK3B (glycogen synthase kinase 3 beta): biochemical pActivity 5.7
- PRKACA (protein kinase cAMP-activated catalytic subunit alpha): biochemical pActivity 6.16
- CSNK1G1 (casein kinase 1 gamma 1): biochemical pActivity 4.52
- CCNB1 (cyclin B1): biochemical pActivity 5.52
- GSK3-BETA: biochemical pActivity 5.89
- CYP1A2 (cytochrome P450 family 1 subfamily A member 2): cellular pActivity 5.06
- CYP1B1 (cytochrome P450 family 1 subfamily B member 1): cellular pActivity 6.67
- CDK5R1 (cyclin dependent kinase 5 regulatory subunit 1): biochemical pActivity 5.57
- CDK5 (cyclin dependent kinase 5): biochemical pActivity 5.57
- GSK3A (glycogen synthase kinase 3 alpha): biochemical pActivity 5.89
